Monocytes
Homo sapiens, PanglaoDB

Organ: Immune system
Germ layer: Mesoderm

Canonical markers (67):
- ACE (angiotensin I converting enzyme)
- ACP5 (acid phosphatase 5, tartrate resistant)
- ADA2 (adenosine deaminase 2)
- ADGRE1 (adhesion G protein-coupled receptor E1)
- APOBEC3A (apolipoprotein B mRNA editing enzyme catalytic subunit 3A)
- AR (androgen receptor)
- CCR2 (C-C motif chemokine receptor 2)
- CD14 (CD14 molecule)
- CD163 (CD163 molecule)
- CD33 (CD33 molecule)
- CD40 (CD40 molecule)
- CD44 (CD44 molecule (IN blood group))
- CD48 (CD48 molecule)
- CD7 (CD7 molecule)
- CD86 (CD86 molecule)
- CLEC12A (C-type lectin domain family 12 member A)
- CLEC7A (C-type lectin domain containing 7A)
- CMKLR1 (chemerin chemokine-like receptor 1)
- CSF1R (colony stimulating factor 1 receptor)
- CSF3R (colony stimulating factor 3 receptor)
- CX3CR1 (C-X3-C motif chemokine receptor 1)
- CXCL10 (C-X-C motif chemokine ligand 10)
- CXCR4 (C-X-C motif chemokine receptor 4)
- DYSF (dysferlin)
- FCGR1A (Fc gamma receptor Ia)
- FCGR2B (Fc gamma receptor IIb)
- FCGR3A (Fc gamma receptor IIIa)
- FCGR3B (Fc gamma receptor IIIb)
- FCN1 (ficolin 1)
- FN1 (fibronectin 1)
- FUT4 (fucosyltransferase 4)
- GBP1 (guanylate binding protein 1)
- GHSR (growth hormone secretagogue receptor)
- HCK (HCK proto-oncogene, Src family tyrosine kinase)
- IDO1 (indoleamine 2,3-dioxygenase 1)
- IFIT1 (interferon induced protein with tetratricopeptide repeats 1)
- IFIT3 (interferon induced protein with tetratricopeptide repeats 3)
- IFITM3 (interferon induced transmembrane protein 3)
- IL1RN (interleukin 1 receptor antagonist)
- IRF7 (interferon regulatory factor 7)
- ITGAL (integrin subunit alpha L)
- ITGAM (integrin subunit alpha M)
- ITGAX (integrin subunit alpha X)
- MEFV (MEFV innate immunity regulator, pyrin)
- MGMT (O-6-methylguanine-DNA methyltransferase)
- MNDA (myeloid cell nuclear differentiation antigen)
- MRC1 (mannose receptor C-type 1)
- MS4A6A (membrane spanning 4-domains A6A)
- MX1 (MX dynamin like GTPase 1)
- OAS1 (2'-5'-oligoadenylate synthetase 1)
- PADI4 (peptidyl arginine deiminase 4)
- PECAM1 (platelet and endothelial cell adhesion molecule 1)
- PLSCR1 (phospholipid scramblase 1)
- PRTN3 (proteinase 3)
- PSAP (prosaposin)
- PTPRC (protein tyrosine phosphatase receptor type C)
- RGS1 (regulator of G protein signaling 1)
- S100A4 (S100 calcium binding protein A4)
- S100A8 (S100 calcium binding protein A8)
- S100A9 (S100 calcium binding protein A9)
- SELE (selectin E)
- SELL (selectin L)
- SPN (sialophorin)
- TET2 (tet methylcytosine dioxygenase 2)
- TLR4 (toll like receptor 4)
- TNFRSF14 (TNF receptor superfamily member 14)
- VCAN (versican)

Other markers (32):
CCL3, CD36, CD68, CEBPB, CFP, CSTA, FGL2, HLA-DRA, ICAM1, IFI30, IL1B, LST1, LTA4H, LY6E, LYN, LYST, LYZ, MS4A7, NAAA, NFKBIZ, PILRA, PLAU, PYCARD, RGS2, RHOC,
S100A12, SERPINA1, SPI1, TNF, TNFSF10, TYMP, ZFP36L2
